Organism: Mus musculus
Source: Mouse Genome Informatics, Mammalian Phenotype annotations of single-gene genotypes

Genes whose perturbation gives this phenotype (3):
- Fbxo7 (F-box protein 7): Fbxo7<tm1a(EUCOMM)Wtsi>/Fbxo7<tm1a(EUCOMM)Wtsi> PMID:30840666
- Ikbkb (inhibitor of kappaB kinase beta): Ikbkb<em1Macc>/Ikbkb<em1Macc> PMID:30337470; Ikbkb<em1Macc>/Ikbkb<+> PMID:30337470
- Sesn1 (sestrin 1): Sesn1<tm1a(EUCOMM)Wtsi>/Sesn1<tm1a(EUCOMM)Wtsi> PMID:28114291

Further genes annotated to more specific terms (206):
1700016L21Rik, 3425401B19Rik, Abcg8, Ackr4, Adcyap1, Adrb3, Apoe, Arb2a, Arhgef1, Arid5a, Arpc1b, Asb1, Atad2b, Atf2, B2m, Babam1, Bach2, Bahd1, Batf, Bcl6, Bsg, Btbd1, Card11, Ccr4, Ccr5,
Cd1, Cd1d1, Cd247, Cd274, Cd38, Cd5, Cd52, Chd7, Chi3l1, Churc1, Clock, Clpp, Cnpy2, Cobl, Cog6, Col10a1, Col7a1, Copa, Cpm, Cxcl16, Cxcr2, Dcaf12, Dcaf15, Dclre1c, Dph6,
Duoxa2, Dusp14, Ebi3, Elf4, Entpd7, Fam3a, Fbxl3, Flt3, Gda, Gimap5, Gimap6, Gmds, Gpr83, Hbs1l, Hcar1, Hhat, Id2, Id3, Ier3, Ifng, Il13, Il13ra1, Il15, Il15ra, Il17b,
Il17ra, Il17rb, Il2, Il25, Il2rb, Il4ra, Il9r, Irak3, Irf1, Itfg2, Itgb2, Itk, Jak3, Kdelr1, Klhl6, Klk10, Kmt2e, Krt1, Krtap8-1, Lat, Lcp2, Lgals9, Lmbr1l, Ltbr, Lyst,
Map3k14, Mbd2, Mfng, Mir155, Mirc14, Mirc33, Mmp9, Mpp1, Ncf2, Ndfip1, Nfatc2ip, Nfil3, Nfkb1, Nhej1, Nipsnap3a, Nkg7, Nlrp3, Nub1, Nudcd3, Nup210, Pax5, Pcsk1, Pdcd1, Pdgfc, Pdia6,
Pepd, Pik3r1, Pip4k2c, Pip4p1, Pld4, Pnp, Polb, Ppp3cb, Prdm14, Prdx1, Prkab1, Prkcq, Prkdc, Prss54, Prss57, Psmb11, Pstpip1, Ptpn13, Ptprc, Rabgap1, Rag2, Rasal3, Rc3h1, Reg3g, Relb,
Rhobtb1, Rhoh, Rinl, Rnf128, Scarf1, Serpinb9, Sh2d1a, Siglech, Sik3, Slc1a5, Sms, Socs1, Spns2, Spred1, Stat1, Stat6, Stim1, Stk26, Tap1, Tap2, Tbk1, Tbx21, Tcra, Tcra-J, Tgfb1,
Themis, Tle4, Tlr7, Tmem126a, Tmem127, Tmem150b, Tmem60, Tnfaip3, Tnfsf12, Tnfsf15, Tnip1, Tox, Tppp3, Traj18, Trex1, Trim9, Txnip, Ubd, Ube3c, Unc93b1, Vav1, Vps13a, Vsig4, Vtcn1, Ydjc,
Zbtb16, Zc3h12d, Zfp335, Zfp616, Zfp683, Zranb1

Phenotype: abnormal effector T cell number
anomaly in the number of differentiated T cells which have the ability to traffic to peripheral tissues and are capable of mounting a specific immune response
Identifier: MP:0013762
Parent terms: is a abnormal effector T cell morphology; is a abnormal T cell number
Child terms with annotated genes: abnormal NK T cell number (112); abnormal T-helper cell number (115)
